Relations of Homo sapiens PDCD4 in curated interaction databases, through Pathway Commons

PDCD4 interacts with AAMP (BioGRID) [PMID 22863883]; ABI1 (IntAct/BioGRID) [PMID 31980649]; ACTB (BioGRID) [PMID 35831314]; AGO2 (BioGRID) [PMID 32414810]; APEH (BioGRID) [PMID 35831314]; API5 (BioGRID) [PMID 35831314]; APOE (IntAct/BioGRID) [PMID 21163940]; AQR (BioGRID) [PMID 29395067]; ARID2 (BioGRID) [PMID 29395067]; ARPC1B (BioGRID) [PMID 22863883]; ATAD2 (BioGRID) [PMID 29395067]; BTF3 (BioGRID) [PMID 22863883]; BTRC (IntAct/BioGRID) [PMID 17053147, 18296647, 22586265, 22669845, 23056346, 25900982 and 3 more]; C1QBP (BioGRID) [PMID 35831314]; CALM1 (BioGRID) [PMID 35271311]; CALM2 (BioGRID) [PMID 35271311]; CALM3 (BioGRID) [PMID 35271311]; CAPZB (BioGRID) [PMID 35271311]; CCNF (BioGRID) [PMID 36114006]; CD74 (IntAct/BioGRID) [PMID 30833792]; CD81 (BioGRID) [PMID 23463506]; CEP19 (IntAct/BioGRID) [PMID 26638075]; CKB (BioGRID) [PMID 35831314]; COMTD1 (IntAct/BioGRID) [PMID 26186194, 28514442, 33961781]; CSNK2A1 (IntAct/BioGRID) [PMID 22113938].
PDCD4 interacts with CUL4A (BioGRID) [PMID 31409387]; CWC22 (BioGRID) [PMID 29395067]; DAXX (BioGRID) [PMID 23536002]; DDX39A (BioGRID) [PMID 35831314]; DDX60 (IntAct/BioGRID) [PMID 30833792]; DIABLO (BioGRID) [PMID 35831314]; DRG1 (BioGRID) [PMID 35271311]; DTL (BioGRID) [PMID 31409387]; EFTUD2 (BioGRID) [PMID 28515276]; EIF3G (BioGRID) [PMID 35271311]; EIF3H (BioGRID) [PMID 26344197]; EIF3I (BioGRID) [PMID 26344197]; EIF3K (BioGRID) [PMID 35271311]; EIF4A1 (IntAct/DIP/BioGRID) [PMID 17053147, 17353931, 18296639, 19204291, 22586265, 24413684 and 3 more]; EIF4A2 (IntAct/BioGRID) [PMID 17353931, 25416956, 26344197, 29395067, 32296183]; EIF4A3 (IntAct/BioGRID) [PMID 25416956, 29395067, 32296183]; EIF4G1 (IntAct/BioGRID) [PMID 12054647, 24248602, 35831314]; EIF6 (BioGRID) [PMID 26344197]; ELAVL1 (BioGRID) [PMID 19322201]; EMC9 (BioGRID) [PMID 35271311]; EMD (BioGRID) [PMID 17620012]; EP300 (BioGRID) [PMID 30110629, 33742100]; EP400 (BioGRID) [PMID 29395067]; ETF1 (BioGRID) [PMID 26344197]; FBXW11 (IntAct/BioGRID) [PMID 19615732, 22669845, 24500709, 25332235, 25515538, 25900982 and 1 more].
PDCD4 interacts with FMR1 (IntAct) [PMID 32525608]; G3BP2 (BioGRID) [PMID 35271311]; H1-1 (BioGRID) [PMID 35831314]; H2BC10 (IntAct/BioGRID) [PMID 25281560]; H2BC12L (IntAct/BioGRID) [PMID 30021884]; H2BC14 (IntAct/BioGRID) [PMID 30021884]; H2BC21 (IntAct/BioGRID) [PMID 30021884]; H2BC4 (IntAct/BioGRID) [PMID 25281560]; H2BC5 (IntAct/BioGRID) [PMID 30021884]; H2BC6 (IntAct/BioGRID) [PMID 25281560]; H2BC7 (IntAct/BioGRID) [PMID 25281560]; H2BC8 (IntAct/BioGRID) [PMID 25281560]; H2BC9 (IntAct/BioGRID) [PMID 30021884]; HAPSTR1 (BioGRID) [PMID 35776542]; HDGF (BioGRID) [PMID 35831314]; HECTD1 (BioGRID) [PMID 33961781]; HMGN2 (IntAct/BioGRID) [PMID 30021884]; HNF4A (BIND) [PMID 14988562]; HNRNPA1 (BioGRID) [PMID 25324306]; HNRNPK (BioGRID) [PMID 35831314]; HNRNPL (BioGRID) [PMID 35831314]; HNRNPU (BioGRID) [PMID 35831314]; HSPH1 (BioGRID) [PMID 35831314]; IBTK (BioGRID) [PMID 25882842]; IGSF8 (BioGRID) [PMID 23463506].
PDCD4 interacts with ILF3 (BioGRID) [PMID 35831314]; INTS12 (BioGRID) [PMID 29395067]; IQGAP1 (BioGRID) [PMID 27684187, 35831314]; LMNA (IntAct/BioGRID) [PMID 30021884]; LMNB1 (BioGRID) [PMID 35831314]; LRRK1 (IntAct/BioGRID) [PMID 24947832, 29513927]; LRRK2 (IntAct) [PMID 24947832]; MAP1LC3A (BioGRID) [PMID 31952347]; MAP2K3 (IntAct/BioGRID) [PMID 31980649]; METTL14 (BioGRID) [PMID 36597993]; NAA40 (BioGRID) [PMID 33916271]; NAP1L1 (BioGRID) [PMID 22939629]; NCAPD3 (BioGRID) [PMID 26344197]; NCAPH (BioGRID) [PMID 35271311]; NCKAP1 (BioGRID) [PMID 35831314]; NPM1 (BioGRID) [PMID 35271311]; NPM3 (BioGRID) [PMID 35271311]; NR1H2 (BioGRID) [PMID 22939629]; NR2C2 (BioGRID) [PMID 30463901]; NTRK1 (BioGRID) [PMID 25921289]; OGT (BioGRID) [PMID 32994395]; PAIP1 (BioGRID) [PMID 22863883]; PCF11 (BioGRID) [PMID 26344197]; POLA2 (BioGRID) [PMID 35831314]; PPP2R1A (BioGRID) [PMID 35831314].
PDCD4 interacts with PPP2R1B (BioGRID) [PMID 26344197]; PRKN (BioGRID) [PMID 35256949]; PRMT1 (BioGRID) [PMID 34728620]; PRMT5 (BioGRID) [PMID 26344197, 33020149]; PSEN1 (BioGRID) [PMID 21163940]; PSEN2 (IntAct/BioGRID) [PMID 21163940]; PSMB6 (BioGRID) [PMID 26344197]; PSMC1 (BioGRID) [PMID 26344197, 35831314]; PSMC2 (BioGRID) [PMID 35831314]; PSMC3 (BioGRID) [PMID 35831314]; PSMC5 (BioGRID) [PMID 35831314]; PSMD1 (BioGRID) [PMID 35831314]; PSMD13 (BioGRID) [PMID 35831314]; PSMD2 (BioGRID) [PMID 35831314]; PSPC1 (BioGRID) [PMID 35271311]; PURA (BioGRID) [PMID 35831314]; RACK1 (BioGRID) [PMID 35271311]; RARA (BioGRID) [PMID 35271311]; RBM42 (BioGRID) [PMID 35271311]; RBM8A (BioGRID) [PMID 35271311]; RELA (IntAct) [PMID 24413684]; RPA2 (BioGRID) [PMID 29395067]; RPL11 (BioGRID) [PMID 35271311]; RPL5 (IntAct/BioGRID) [PMID 12054647, 35271311]; RPLP1 (IntAct) [PMID 12054647].
PDCD4 interacts with RPS11 (BioGRID) [PMID 35271311]; RPS13 (IntAct/BioGRID) [PMID 12054647]; RPS16 (BioGRID) [PMID 35271311]; RPS27A (DIP) [PMID 19946272]; RPS6KA1 (BioGRID) [PMID 22586265]; RPS6KB2 (BioGRID) [PMID 25324306]; RSF1 (BioGRID) [PMID 29395067]; SKP2 (BioGRID) [PMID 30760284]; SLFN11 (BioGRID) [PMID 33536335, 33863777]; SLK (BioGRID) [PMID 35831314]; SMCHD1 (BioGRID) [PMID 29395067]; SNRPD1 (BioGRID) [PMID 26344197, 35831314]; SQSTM1 (BioGRID) [PMID 31952347]; SRP19 (BioGRID) [PMID 35271311]; SRP68 (BioGRID) [PMID 35271311]; SRP72 (BioGRID) [PMID 35271311]; SRP9 (BioGRID) [PMID 35271311]; SSB (BioGRID) [PMID 35271311]; SUMO2 (BioGRID) [PMID 32786267]; SUPT5H (BioGRID) [PMID 29395067]; TCF20 (BioGRID) [PMID 29395067]; TERF2IP (BioGRID) [PMID 34079125]; TGIF2LY (IntAct/BioGRID) [PMID 28514442, 33961781]; THOC2 (BioGRID) [PMID 26344197]; TMEM51 (IntAct/BioGRID) [PMID 26186194, 28514442, 33961781].
PDCD4 interacts with TOP2B (BioGRID) [PMID 29395067]; TOPBP1 (BioGRID) [PMID 29395067]; TPD52 (BioGRID) [PMID 22863883]; TRA2B (BioGRID) [PMID 29395067]; TRIM67 (BioGRID) [PMID 36215168]; UBA52 (DIP) [PMID 19946272]; UBB (DIP) [PMID 19946272]; UBC (DIP) [PMID 19946272]; UBE2S (BioGRID) [PMID 25928036]; UBE3A (BioGRID) [PMID 35831314]; UFD1 (BioGRID) [PMID 22863883]; UNK (BioGRID) [PMID 25737280]; VCP (BioGRID) [PMID 23383273]; WDR77 (BioGRID) [PMID 33020149]; WWP2 (BioGRID) [PMID 31048545, 35983977]; XPO1 (BioGRID) [PMID 26673895]; YWHAE (BioGRID) [PMID 35831314]; YWHAG (BioGRID) [PMID 35831314]; YWHAH (BioGRID) [PMID 35831314]; YWHAQ (BioGRID) [PMID 35831314]; ZC3H4 (BioGRID) [PMID 29395067]; ZRANB1 (BioGRID) [PMID 35944360].
PDCD4 is in a complex with ACTB (CORUM) [PMID 17620012]; API5 (CORUM) [PMID 17620012]; C1QBP (CORUM) [PMID 17620012]; CKB (CORUM) [PMID 17620012]; DDX39A (CORUM) [PMID 17620012]; EMD (CORUM) [PMID 17620012]; H1-1 (CORUM) [PMID 17620012]; HDGF (CORUM) [PMID 17620012]; HNRNPK (CORUM) [PMID 17620012]; HNRNPL (CORUM) [PMID 17620012]; HNRNPU (CORUM) [PMID 17620012]; ILF3 (CORUM) [PMID 17620012]; IQGAP1 (CORUM) [PMID 17620012]; LEMD3 (CORUM) [PMID 17620012]; LMNB1 (CORUM) [PMID 17620012]; LSM8 (CORUM) [PMID 17620012]; NMI (CORUM) [PMID 17620012]; RBL2 (CORUM) [PMID 17620012]; SNRPD1 (CORUM) [PMID 17620012]; THRA (CORUM) [PMID 17620012]; YWHAE (CORUM) [PMID 17620012]; YWHAQ (CORUM) [PMID 17620012].